Organism: Homo sapiens
Source: Harmonizome dataset HMDB Metabolites of Enzymes
Set type: metabolite
Association: protein-metabolite associations by manual literature curation
Measurement: association by literature curation

Genes (34):
- APOA1 (apolipoprotein A1)
- APOA4 (apolipoprotein A4)
- APOA5 (apolipoprotein A5)
- APOB (apolipoprotein B)
- APOC3 (apolipoprotein C3)
- APOE (apolipoprotein E)
- CD36 (CD36 molecule (CD36 blood group))
- CEL (carboxyl ester lipase)
- CES1 (carboxylesterase 1)
- CETP (cholesteryl ester transfer protein)
- CPT1A (carnitine palmitoyltransferase 1A)
- CPT1B (carnitine palmitoyltransferase 1B)
- CPT2 (carnitine palmitoyltransferase 2)
- DGAT1 (diacylglycerol O-acyltransferase 1)
- DGAT2 (diacylglycerol O-acyltransferase 2)
- LIPA (lipase A, lysosomal acid type)
- LIPC (lipase C, hepatic type)
- LIPE (lipase E, hormone sensitive type)
- LIPF (lipase F, gastric type)
- LIPG (lipase G, endothelial type)
- LPL (lipoprotein lipase)
- MGLL (monoglyceride lipase)
- MOGAT1 (monoacylglycerol O-acyltransferase 1)
- MOGAT2 (monoacylglycerol O-acyltransferase 2)
- MOGAT3 (monoacylglycerol O-acyltransferase 3)
- MTTP (microsomal triglyceride transfer protein)
- P4HB (prolyl 4-hydroxylase subunit beta)
- PLB1 (phospholipase B1)
- PNLIP (pancreatic lipase)
- PNLIPRP1 (pancreatic lipase related protein 1)
- PNLIPRP2 (pancreatic lipase related protein 2 (gene/pseudogene))
- PNPLA3 (patatin like domain 3, 1-acylglycerol-3-phosphate O-acyltransferase)
- PNPLA4 (patatin like domain 4, phospholipase and triacylglycerol lipase)
- SLC27A1 (solute carrier family 27 member 1)

Gene set: TG(20:3n6/20:4(8Z,11Z,14Z,17Z)/22:4(7Z,10Z,13Z,16Z))
Link: http://www.hmdb.ca/metabolites/HMDB53956
